mmu-miR-503-5p
Mus musculus, DIANA-TarBase v9

Targets supported by HITS-CLIP (18):
- Arid5b (AT-rich interaction domain 5B)
- Vps54 (VPS54 GARP complex subunit)
- Hbegf (heparin-binding EGF-like growth factor)
- Iffo2 (intermediate filament family orphan 2)
- Triobp (TRIO and F-actin binding protein)
- Casd1 (CAS1 domain containing 1)
- Nom1 (nucleolar protein with MIF4G domain 1)
- Dusp5 (dual specificity phosphatase 5)
- Mms22l (MMS22-like, DNA repair protein)
- Ddx3y (DEAD box helicase 3, Y-linked)
- Bmp2k (BMP2 inducible kinase)
- Slco4a1 (solute carrier organic anion transporter family, member 4a1)
- Tgfbr1 (transforming growth factor, beta receptor I)
- Akna (AT-hook transcription factor)
- Golgb1 (golgin B1)
- Rab21 (RAB21, member RAS oncogene family)
- Cep41 (centrosomal protein 41)
- Ern1 (endoplasmic reticulum to nucleus signalling 1)

Targets supported by HITS-CLIP, sRNA-Seq (6):
Actn1, Alcam, Cbx5, Golga7, Hdlbp, Vcp

Targets supported by qCLASH (3):
Jmjd1c, Camsap1, Btg2
